Cell type: Adipocyte, pancreas
Species: Homo sapiens
Database: Human Reference Atlas ASCT+B tables
Located in: Stroma of pancreas
Organ: pancreas

Gene markers (3):
Fatty acid binding protein 4, Lipase E, Pancreatic lipase

Protein markers (1):
- Asc-type amino acid transporter 1
